Gene set: mRNA 3'-UTR AU-rich region binding
Species: Homo sapiens
Database: Harmonizome dataset GO Molecular Function Annotations 2025
Description: Interacting selectively and non-covalently with a region containing frequent adenine and uridine bases within the 3' untranslated region of a mRNA molecule. (Gene Ontology, GO_0035925)
Link: http://amigo.geneontology.org/amigo/term/GO:0035925
Set type: molecular function
Association: gene-molecular function associations from curated gene annotations
Measurement: association by literature curation

Genes (26):
HNRNPA0, CPSF1, CPEB3, ARID5A, ZFP36, RBM24, EXOSC4, ZFP36L1, EXOSC7, ELAVL4, RBMS3, EXOSC9, ZC3H12A, ZFP36L2, FXR1, CPEB2, DHX36, ILF3, ELAVL3, MEX3D, KHSRP, CPEB1, EXOSC8, AGO2, ELAVL1,
NUDT21
